# glycerol transmembrane transporter activity (GO:0015168)

Organism: Homo sapiens
Source: miEAA, GO Annotations indirect mature

microRNAs (11):
- hsa-miR-8085
- hsa-miR-4779
- hsa-miR-1249-5p
- hsa-miR-6746-5p
- hsa-miR-4734
- hsa-miR-320a-3p
- hsa-miR-6731-5p
- hsa-miR-6875-5p
- hsa-miR-149-3p
- hsa-miR-6797-5p
- hsa-miR-3126-5p
